# MOB2

Organism: Homo sapiens
Source: miEAA, NPInter mature

microRNAs (24):
- hsa-miR-1224-3p
- hsa-miR-126-3p
- hsa-miR-1288-3p
- hsa-miR-1827
- hsa-miR-185-3p
- hsa-miR-1915-3p
- hsa-miR-214-3p
- hsa-miR-3123
- hsa-miR-3130-3p
- hsa-miR-3189-3p
- hsa-miR-3197
- hsa-miR-423-3p
- hsa-miR-4253
- hsa-miR-4297
- hsa-miR-539-5p
- hsa-miR-542-3p
- hsa-miR-556-3p
- hsa-miR-580-3p
- hsa-miR-609
- hsa-miR-635
- hsa-miR-650
- hsa-miR-761
- hsa-miR-762
- hsa-miR-765
